# negative regulation of protein phosphorylation

Organism: Mus musculus
Source: miEAA, miRPathDB GO Biological process mature

microRNAs (4):
- mmu-miR-142a-5p
- mmu-miR-206-3p
- mmu-miR-222-3p
- mmu-miR-496a-3p
